Organism: Homo sapiens
Source: Alliance of Genome Resources disease annotations
Evidence codes: IAGP association of genotype and phenotype

Associated genes (1):
- TAC3 (tachykinin precursor 3): implicated, IAGP

Disease: hypogonadotropic hypogonadism 10 with or without anosmia
A hypogonadotropic hypogonadism that has material basis in homozygous mutation in the TAC3 gene on chromosome 12q13.
Identifier: DOID:0090089
Synonyms: HH10
Parent terms: is a autosomal recessive disease; is a hypogonadotropic hypogonadism; is a Olfaction Disorders
